# Pancreatic intraepithelial neoplasia

Organism: Homo sapiens
Source: DisGeNET, all sources
Class: Neoplastic Process

Score 0.1 to 0.3 (5):
- PDX1 (pancreatic and duodenal homeobox 1)
- KRAS (KRas proto-oncogene, GTPase)
- SMAD4 (SMAD family member 4)
- TP53 (tumor protein p53)
- LEPQTL1 (Leptin, serum levels of)

Score below 0.1, mostly text-mined (181):
CDKN2A, MUC5AC, MUC1, PTF1A, HRAS, MUC4, PDHX, H3P10, CCND1, CDKN1A, CTNNB1, GLP1R, IL6, MUC6, SLC12A9, ANXA2, ATM, DUSP6, EGFR, ERBB2, HIF1A, MST1R, PIK3CA, SMARCA4, STAT3,
TFF1, KLF4, AGR2, TRIM29, MIR21, ADM, ALOX5, BIRC3, ARG1, BCL2, BGLAP, CEACAM1, BRAF, BRCA2, KLF5, CA9, CCK, CCKBR, CD44, CDX2, CISH, CSF2, CTNND1, CTSE, CX3CR1,
NQO1, EPHA2, EPAS1, FASN, FGFR4, GABPA, GATA6, GCG, GLI1, GSK3B, HMGA1, ONECUT1, HOXB2, HOXB6, HES1, HSPA5, TNC, IFNG, IL1A, IL2RG, IL6ST, IL13, IL17A, ILK, KCNH2,
KCNJ16, KCNK1, KCNN4, KRT19, LCN2, LMO2, MCAM, MEIS1, MKI67, MRC1, MST1, MTAP, MUC3A, CEACAM6, NFE2L2, NOTCH1, NPY, NOTCH2, YBX1, PECAM1, PENK, PIK3CB, PIK3CD, PIK3CG, PLAU,
PLAUR, FXYD3, PPP2R2A, PRSS1, KLK10, PTGS2, REG1A, REG1B, SCT, CX3CL1, CXCL12, SNAI2, SNAI1, FSCN1, SOX2, SOX9, SPARC, SPINK1, SQLE, ST14, STK4, ADAM17, ZEB1, TGFA, TLR2,
UCN, UMPS, XBP1, CXCR4, NCOA3, SOCS1, CFLAR, KSR1, IER3, SOCS3, PTGES, PCLAF, FGF19, FGFBP1, YAP1, IGF2BP2, NES, HHLA2, ANXA10, CHEK2, MMRN1, ATF6, SIRT1, PHGDH, SETD2,
CUZD1, INSIG2, CLDN18, TLR9, KRT20, FBXW7, MUC13, AKR1B10, CEMIP, NDRG2, MUC3B, PRDM14, NSD1, S100PBP, WNK2, PEAK1, COASY, IMMP2L, ANIB1, SPPL3, MSI2, MUC17, BHLHA15, CADM4, LIAT1,
LINC01194, MIR148A, MIR155, MIR221, MIR222, TMX2-CTNND1

UMLS: C1301034
